# Aorta

Organism: Homo sapiens
Source: Harmonizome dataset dbGAP Gene-Trait Associations
Set type: trait
Association: gene-trait associations curated from genetic association studies
Measurement: genetic association by data aggregation from genome-wide association and other genetic association studies

The great arterial trunk that carries blood from the heart to be distributed by branch arteries through the body. (BRENDA Tissue and Enzyme Source Ontology, BTO_0000135)

Genes (34):
QKI, SMG6, HMCN1, SLC35F1, RALYL, NRG3, PPFIA2, CNTN1, KCTD7, PCDH9, GRID1, TMEM232, SLC10A1, GNA12, SHOC1, WDFY4, MAOB, GOT2, LOXL1, WWOX, CRCP, FHIT, NAB1, PLCH1, MAGOHB,
MACROD2, MAGI2, ZFPM2, THSD7A, MPRIP, TENM3, GLRA3, MARCHF1, MTHFD1L
